Organism: Xenopus laevis
Source: Gene Ontology annotations
Aspect: biological process
Evidence codes: IEA electronic annotation

Genes annotated directly (2):
- yme1l1.L (YME1 like 1 ATPase L homeolog): acts upstream of or within, IEA
- yme1l1.S (YME1 like 1 ATPase S homeolog): acts upstream of or within, IEA

GO term: positive regulation of mitochondrial fusion
Any process that increases the frequency, rate or extent of merging of two or more mitochondria within a cell to form a single compartment.
Identifier: GO:0010636
Parent terms: is a regulation of mitochondrial fusion; is a positive regulation of organelle organization; is a positive regulation of developmental process
Regulates: positively regulates mitochondrial fusion
